# PMC2605486__F4

Organism: Homo sapiens
Source: Harmonizome dataset PFOCR Pathway Figure Associations 2024
Set type: pathway
Association: protein-pathway associations extracted from figures in published literature
Measurement: association by literature curation

Olig2 and the transcription factor network controlling motor neuron differentiation (Pathway Figure Optical Character Recognition, )

Genes (8):
- SOX1 (SRY-box transcription factor 1)
- OLIG2 (oligodendrocyte transcription factor 2)
- IRX3 (iroquois homeobox 3)
- ISL2 (ISL LIM homeobox 2)
- SOX21 (SRY-box transcription factor 21)
- ISL1 (ISL LIM homeobox 1)
- SOX3 (SRY-box transcription factor 3)
- SOX2 (SRY-box transcription factor 2)

Study: PMC2605486
Link: https://pfocr.wikipathways.org/figures/PMC2605486__F4.html
